Disease: developmental and epileptic encephalopathy 19
Species: Caenorhabditis elegans
Database: Alliance of Genome Resources disease annotations
Description: A developmental and epileptic encephalopathy characterized by onset of seizures in the first year of life and mild to moderate impaired intellectual development that has material basis in heterozygous mutation in the GABRA1 gene on chromosome 5q34.
Identifier: DOID:0080431
Synonyms: DEE19; early infantile epileptic encephalopathy 19; EIEE19
Parent terms: is a early infantile epileptic encephalopathy; is a autosomal dominant disease; is a developmental and epileptic encephalopathy
Evidence codes: IEA electronic annotation

Associated genes (2):
- lgc-36 (Ligand-Gated ion Channel): implicated via orthology, IEA based on GABRA1 (Hsa)
- lgc-37 (Ligand-Gated ion Channel): implicated via orthology, IEA based on GABRA1 (Hsa)
